Gene list: TG(20:3n6/o-18:0/20:5(5Z,8Z,11Z,14Z,17Z))
Species: Homo sapiens
Database: Harmonizome dataset HMDB Metabolites of Enzymes
Link: http://www.hmdb.ca/metabolites/HMDB54009
Set type: metabolite
Association: protein-metabolite associations by manual literature curation
Measurement: association by literature curation

Genes (34):
- APOC3 (apolipoprotein C3)
- CEL (carboxyl ester lipase)
- PNPLA3 (patatin like domain 3, 1-acylglycerol-3-phosphate O-acyltransferase)
- MOGAT2 (monoacylglycerol O-acyltransferase 2)
- CETP (cholesteryl ester transfer protein)
- APOA4 (apolipoprotein A4)
- MOGAT3 (monoacylglycerol O-acyltransferase 3)
- APOA1 (apolipoprotein A1)
- PNLIPRP2 (pancreatic lipase related protein 2 (gene/pseudogene))
- MGLL (monoglyceride lipase)
- MTTP (microsomal triglyceride transfer protein)
- LIPG (lipase G, endothelial type)
- PNLIPRP1 (pancreatic lipase related protein 1)
- PNLIP (pancreatic lipase)
- PLB1 (phospholipase B1)
- MOGAT1 (monoacylglycerol O-acyltransferase 1)
- CPT1B (carnitine palmitoyltransferase 1B)
- SLC27A1 (solute carrier family 27 member 1)
- CPT2 (carnitine palmitoyltransferase 2)
- APOE (apolipoprotein E)
- LIPE (lipase E, hormone sensitive type)
- APOA5 (apolipoprotein A5)
- LIPC (lipase C, hepatic type)
- P4HB (prolyl 4-hydroxylase subunit beta)
- DGAT2 (diacylglycerol O-acyltransferase 2)
- CES1 (carboxylesterase 1)
- LIPA (lipase A, lysosomal acid type)
- APOB (apolipoprotein B)
- DGAT1 (diacylglycerol O-acyltransferase 1)
- LPL (lipoprotein lipase)
- CPT1A (carnitine palmitoyltransferase 1A)
- LIPF (lipase F, gastric type)
- CD36 (CD36 molecule (CD36 blood group))
- PNPLA4 (patatin like domain 4, phospholipase and triacylglycerol lipase)
